Organism: Homo sapiens
Source: Harmonizome dataset LOCATE Curated Protein Localization Annotations
Set type: cellular component
Association: protein-cellular component associations from low-throughput or high-throughput protein localization assays
Measurement: association by data aggregation

Genes (26):
- AKAP17A (A-kinase anchoring protein 17A)
- ATPAF2 (ATP synthase mitochondrial F1 complex assembly factor 2)
- CCNL1 (cyclin L1)
- CCNL2 (cyclin L2)
- CHPF (chondroitin polymerizing factor)
- CRNKL1 (crooked neck pre-mRNA splicing factor 1)
- CRYAB (crystallin alpha B)
- CXXC1 (CXXC finger protein 1)
- DDX3X (DEAD-box helicase 3 X-linked)
- DYRK1A (dual specificity tyrosine phosphorylation regulated kinase 1A)
- ELL (elongation factor for RNA polymerase II)
- GLIS2 (GLIS family zinc finger 2)
- MAEA (macrophage erythroblast attacher, E3 ubiquitin ligase)
- MBD1 (methyl-CpG binding domain protein 1)
- NSRP1 (nuclear speckle splicing regulatory protein 1)
- NUAK2 (NUAK family kinase 2)
- PPHLN1 (periphilin 1)
- PPIH (peptidylprolyl isomerase H)
- RBM15 (RNA binding motif protein 15)
- RBM39 (RNA binding motif protein 39)
- SF3B1 (splicing factor 3b subunit 1)
- SOX6 (SRY-box transcription factor 6)
- SPRTN (SprT-like N-terminal domain)
- SRY (sex determining region Y)
- TFIP11 (tuftelin interacting protein 11)
- ZC3H13 (zinc finger CCCH-type containing 13)

Gene list: nuclear speck
A discrete extra-nucleolar subnuclear domain, 20-50 in number, in which splicing factors are seen to be localized by immunofluorescence microscopy. (Gene Ontology, GO_0016607)
Link: http://locate.imb.uq.edu.au/searchpages/HumanGO:0016607.shtml
